Organism: Homo sapiens
Source: DSigDB
Evidence: PubChem bioassay activity

Targets (7):
- AR (androgen receptor): AR Potency (uM) 26.6032 uM; Potency 26.6032 uM
- ESR1 (estrogen receptor 1): Potency 21.3138 uM; Ratio Potency (uM) 23.0141 uM
- HSPB1 (heat shock protein family B (small) member 1): Ratio Potency (uM) 33.4889 uM
- NFE2L2 (NFE2 like bZIP transcription factor 2): Potency 2.6601 uM; Ratio Potency (uM) 3.75751 uM
- NR1H4 (nuclear receptor subfamily 1 group H member 4): Potency 29.847 uM
- TDP1 (tyrosyl-DNA phosphodiesterase 1): Potency 23.715 uM; Potency 26.6086 uM
- VDR (vitamin D receptor): Ratio Potency (uM) 0.0237119 uM; Potency 13.3322 uM

Compound: Calcipotriol
